Disease: syndromic X-linked intellectual disability Hedera type
Species: Danio rerio
Database: Alliance of Genome Resources disease annotations
Description: A syndromic X-linked intellectual disability characterized by mild to moderate mental retardation and epilepsy that has material basis in mutation in the ATP6AP2 gene on chromosome Xp11.
Identifier: DOID:0060806
Synonyms: MRXE; MRXSH; syndromic X-linked intellectual developmental disorder, Hedera type; syndromic X-linked mental retardation, Hedera type; X-linked mental retardation with epilepsy
Parent terms: is a syndromic X-linked intellectual disability; is a epilepsy
Evidence codes: IEA electronic annotation

Associated genes (3):
- arxa (aristaless related homeobox a): implicated via orthology, IEA based on ARX (Hsa)
- arxb (aristaless related homeobox b): implicated via orthology, IEA based on ARX (Hsa)
- atp6ap2 (ATPase H+ transporting accessory protein 2): implicated via orthology, IEA based on ATP6AP2 (Hsa)
